# tendon sheath development

Organism: Rattus norvegicus
Source: Gene Ontology annotations
Aspect: biological process
Evidence codes: ISO sequence orthology

The process whose specific outcome is the progression of a tendon sheath over time, from its formation to the mature structure. A tendon sheath is a layer of membrane around a tendon. It permits the tendon to move.

Genes annotated directly (1):
- Mkx (mohawk homeobox): acts upstream of or within, ISO

Identifier: GO:0002932
Parent terms: is a connective tissue development; part of tendon development
